SK-N-FI
Homo sapiens, Enrichr library DepMap WG CRISPR Screens Sanger CellLines 2019

Set type: genes whose CRISPR knockout reduces the fitness of a cancer cell line
Resource: https://depmap.org/

Genes (605):
AASDHPPT, ACO2, ACTR1A, ACTR3, ACTR8, ADAT3, ADRM1, AGR3, AIFM1, AKIRIN1, ALG13, ALOX5, ANAPC15, ANLN, APOOL, AQP12B, ARFRP1, ARHGAP11A, ARPC2, ASCC1, ASCC3, ASH2L, ASPM, ATAD2, ATAD5,
ATL2, ATP5F1B, ATP5MGL, ATP5PF, ATP5PO, ATXN7, BAP1, BARD1, BDP1, BIRC2, BRD9, BRPF1, BTAF1, BTBD6, BTBD7, BUD13, C19orf53, CAB39, CALM2, CALML6, CAND1, CBLL1, CCAR1, CCDC12, CCDC174,
CCDC43, CCDC86, CCDC9, CCDC93, CCNB1, CCNL1, CCP110, CD3D, CDCA5, CDK12, CDK2, CDK4, CDK6, CDS2, CEACAM6, CELSR2, CENPF, CENPH, CENPT, CEP192, CEP295, CEP55, CEP57, CEP85, CFAP20,
CHD8, CHORDC1, CHTF18, CIMIP1, CKS2, CLASRP, CMC1, CMC2, CMTR1, CNOT1, CNOT9, COG1, COG3, COMMD3, COP1, COPS3, COX19, COX20, COX6A1, COXFA4, CPAP, CPD, CPSF4, CSN3, CSTF1,
CTAG1B, CTDNEP1, CTU1, CTU2, CXXC1, CYP17A1, DAP, DCTN1, DCUN1D1, DDA1, DDX1, DDX11, DDX42, DDX55, DEFB129, DHRS7C, DHX33, DHX35, DLST, DNAJC9, DNLZ, DNMT1, DOHH, DPY30, DRD5,
DYNC1LI2, E4F1, EAPP, EDF1, EED, EEF1G, EGFR, EHMT2, EIF1AY, EIF2B1, EIF3K, EIF3L, EIF4E2, EIF4G1, ELP2, ELP5, ELP6, EMC3, EMC7, EP300, ESCO2, ETFRF1, EXOC1, EXOC2, EXOC5,
EXOC7, EXOC8, EXT2, EXTL3, FAAP20, FAM204A, FAM91A1, FANCM, FAR2, FDPS, FERMT2, FMC1-LUC7L2, FNTB, FTH1, FTSJ3, FURIN, FXN, FZR1, GABPB1, GAR1, GAREM1, GATA2, GCSH, GEMIN2, GEN1,
GFER, GID8, GIGYF2, GLE1, GNB1L, GOLT1B, GON4L, GOT2, GPATCH1, GPHRA, GPX4, GRAMD2B, GTF2H3, GTF2H4, GTF2IRD2B, GTF3C3, GTF3C4, GTSE1, H2AB3, H2AC12, H2AC25, H2AC7, H3C11, HAPSTR1, HEATR3,
HGS, HIGD2A, HMGB1, HMGCLL1, HNRNPA1, HNRNPA3, HOXD13, HPCAL1, HSBP1, HSCB, HSP90B1, HSPD1, HUWE1, IDI1, IGF1R, INTS10, INTS5, IPO7, IPO9, IRS2, IRS4, ISCA1, ISCA2, ISL1, JTB,
KANSL1, KAT5, KIF14, KIF20A, KIFC1, KLHL27, KLRC4, KRTAP10-4, KRTAP12-4, KRTAP21-2, KRTAP4-8, KRTAP5-3, KTI12, LACTB, LAGE3, LARP1, LCE1C, LCE2B, LCE3C, LCE3D, LDB1, LENG1, LENG8, LIAS, LIG1,
LILRA6, LIMS4, LLPH, LMO7DN, LPAR1, LSM10, LUC7L2, MAD2L1BP, MAEA, MAGEA2, MAGED4, MAP1LC3B, MATR3, MAU2, MBTPS1, MBTPS2, MCIDAS, MCL1, MCTS1, MED12, MED16, MED19, MED25, MED29, MED8,
MEIOC, METAP1, METAP2, METTL5, MIS18A, MIS18BP1, MIX23, MKRN1, MLST8, MMGT1, MMS19, MNAT1, MOB4, MOCS3, MPHOSPH6, MRPL17, MRPL24, MRPL4, MRPS25, MRPS5, MSTO1, MT1B, MTFMT, MYCN, MYH9,
MYO1G, NAA25, NAA30, NAA38, NACA, NAE1, NAF1, NBAS, NCKAP5L, NDC1, NDE1, NDUFA11, NDUFA13, NDUFA6, NDUFAB1, NDUFAF1, NDUFAF4, NDUFB10, NDUFB7, NDUFC1, NDUFC2, NDUFS2, NDUFS8, NDUFV1, NFRKB,
NFYA, NFYB, NIPBL, NMT1, NOC3L, NOL11, NOP53, NOSIP, NR2C2AP, NRDC, NUMA1, NUPR2, NXF2, OIP5, ORC3, ORC5, OSBP, OSTC, OTUD5, OXA1L, PA2G4, PAF1, PAXBP1, PCNP, PCNT,
PDAP1, PDCD5, PDCD6IP, PDCL, PDSS1, PEAR1, PELO, PFDN1, PFDN5, PFN1, PGC, PI4KA, PIGU, PIK3C3, PIK3CA, PIP5K1A, PLA2G10, PNISR, POGZ, POLR1D, POLR3D, POLRMT, POT1, POTEG, POU2F1,
PPAN-P2RY11, PPP1CA, PPP1R14B, PPP1R15B, PPP1R35, PPP2R2A, PPP2R3C, PRAC1, PRDM10, PRKRA, PRP4K, PRPF39, PSG11, PSG2, PSG4, PSMC5, PSMD8, PSMG1, PTBP1, PTK2, PTMS, PUM2, RAB1A, RABIF, RAD9A,
RANBP2, RASGEF1C, RB1CC1, RBM18, RBM28, RBM33, RBM4, RCOR1, RDM1, REV3L, RFC1, RFPL4A, RFX3, RGP1, RGPD2, RGS13, RIC1, RICTOR, RNASEK, RNF103-CHMP3, RNF168, RNF40, RPAIN, RPL26L1, RPL36AL,
RPN1, RPN2, RPP25L, RPRD1B, RPS19BP1, RRAGA, RRAGC, RSPH9, RTCB, RTEL1, RTRAF, RTTN, SAFB, SART1, SASS6, SCAF1, SCAF11, SCAF8, SCARF1, SCYL1, SEC16A, SEC61B, SELENOW, SFSWAP, SGF29,
SGO2, SHOC2, SHQ1, SINHCAF, SIVA1, SKA3, SKP2, SLC25A38, SLC25A41, SLC39A10, SLC4A7, SMAD4, SMARCA4, SMARCD1, SMS, SNAPIN, SNIP1, SNRNP48, SNRPC, SOD2, SOX9, SPAG5, SPEF2, SPICE1, SRF,
SRP14, SRP72, SRPRB, SRRM2, SRSF6, SSBP3, SSX3, SSX5, STIL, STT3A, SUCLA2, SUGT1, SUZ12, TADA1, TADA2A, TADA2B, TADA3, TAF11, TAF13, TAF2, TAF4, TAF5L, TAF6L, TAF8, TBCC,
TBCE, TCEAL1, TCEAL3, TEDC1, TEDC2, TELO2, TFAM, TFB2M, TFDP1, TFPT, TIMM22, TIMM23, TIMM29, TIMMDC1, TMEM167A, TMEM184C, TMX2, TOMM70, TPI1, TPRKB, TRA2B, TRAIP, TRAPPC13, TRIM28, TRIP12,
TRNAU1AP, TSC22D2, TSEN2, TSEN34, TTC4, TTC9C, TTF1, TUBB2B, TUBD1, TUBE1, TUBG2, TVP23C-CDRT4, UBA3, UBA6, UBE2D4, UBE2H, UBE2S, UBR5, UFL1, UNC50, UQCR11, UQCRC1, UQCRC2, UQCRH, UQCRQ,
USE1, USP15, USP34, USP36, USP7, USP8, UTP3, VARS2, VBP1, VCPIP1, VCX2, VEZF1, VHL, VMA12, VMA21, VPS13D, VPS29, VPS35, VPS51, VPS53, VPS54, WBP1, WDR26, WDR48, WDR55,
WDR7, WDR74, WNK1, XAGE3, XRN1, YEATS2, YLPM1, YPEL5, YTHDF2, YY1, ZBED11, ZC3H13, ZC3H18, ZC3H3, ZCRB1, ZDHHC18, ZEB2, ZFC3H1, ZFR, ZMAT2, ZMAT5, ZNF141, ZNF217, ZNF236, ZNF431,
ZNF501, ZNF574, ZNF593, ZNF69, ZNF730
